# platelet-activating factor acetylhydrolase deficiency

Organism: Homo sapiens
Source: GenCC gene-disease validity submissions

Genes (1):
- PLA2G7 (phospholipase A2 group VII): limited (autosomal recessive, PanelApp Australia) PMID:3198761 PMID:10733466

Identifier: MONDO:0013663
